microRNA set: NONMMUG017320
Species: Mus musculus
Database: miEAA, NPInter mature

microRNAs (3):
mmu-miR-216a-5p, mmu-miR-335-5p, mmu-miR-452-3p
